Decreased total eosinophil count
Homo sapiens, Human Phenotype Ontology gene annotations

Abnormal decrease of absolute number of eosinophils in the blood, per microlitre, compared to a reference range for a given sex and age-group.

Identifier: HP:0031891
Synonyms: Decreased eosinophil count
Parent terms: is a Abnormal total eosinophil count

Genes with this phenotype in their diseases (10):
- USP8 (ubiquitin specific peptidase 8): Cushing disease (ORPHA:96253, frequent)
- CARD10 (caspase recruitment domain family member 10): immunodeficiency 89 and autoimmunity (OMIM:619632, 2/2)
- ELANE (elastase, neutrophil expressed): Cyclic neutropenia (ORPHA:2686, occasional)
- CDH23 (cadherin related 23): Cushing disease (ORPHA:96253, frequent)
- USP48 (ubiquitin specific peptidase 48): Cushing disease (ORPHA:96253, frequent)
- NR3C1 (nuclear receptor subfamily 3 group C member 1): Cushing disease (ORPHA:96253, frequent)
- TP53 (tumor protein p53): Cushing disease (ORPHA:96253, frequent)
- AK2 (adenylate kinase 2): reticular dysgenesis (OMIM:267500, 6/6)
- BRAF (B-Raf proto-oncogene, serine/threonine kinase): Cushing disease (ORPHA:96253, frequent)
- ATRX (ATRX chromatin remodeler): Cushing disease (ORPHA:96253, frequent)
